GO term: toll-like receptor TLR6:TLR2 signaling pathway
Species: Macaca mulatta
Database: Gene Ontology annotations
Description: The series of molecular signals initiated by a ligand binding of a heterodimeric TLR6:TLR2 complex, followed by transmission of the signal by the activated receptor, and ending with the regulation of a downstream cellular process, e.g. transcription.
Identifier: GO:0038124
Synonyms: TLR2:TLR6 signaling pathway; toll-like receptor TLR6:TLR2 signalling pathway
Parent terms: is a toll-like receptor signaling pathway
Aspect: biological process
Evidence codes: IEA electronic annotation

Genes annotated directly: involved in, IEA (4):
TLR6, RELA, TLR2, MYD88
